Organism: Homo sapiens
Source: miEAA, miRTarBase mature

microRNAs (39):
- hsa-miR-4762-5p
- hsa-let-7e-5p
- hsa-miR-5581-5p
- hsa-miR-3606-3p
- hsa-miR-8081
- hsa-miR-4485-5p
- hsa-miR-2681-5p
- hsa-miR-513a-3p
- hsa-miR-889-3p
- hsa-miR-6875-3p
- hsa-miR-130a-5p
- hsa-miR-208b-5p
- hsa-miR-513c-3p
- hsa-miR-627-3p
- hsa-miR-587
- hsa-miR-590-3p
- hsa-miR-6084
- hsa-miR-6500-3p
- hsa-miR-4297
- hsa-miR-23c
- hsa-miR-513b-3p
- hsa-miR-3614-5p
- hsa-miR-670-3p
- hsa-miR-548t-5p
- hsa-miR-718
- hsa-miR-548az-5p
- hsa-miR-374a-5p
- hsa-miR-5579-3p
- hsa-miR-208a-5p
- hsa-miR-23b-3p
- hsa-miR-145-3p
- hsa-miR-205-5p
- hsa-miR-548n
- hsa-miR-3662
- hsa-miR-937-5p
- hsa-miR-23a-3p
- hsa-miR-627-5p
- hsa-miR-326
- hsa-miR-6880-3p

microRNA set: JMJD1C
